decreased tongue size
Mus musculus (genes given as human orthologs), Harmonizome dataset MPO Gene-Phenotype Associations

Link: http://www.informatics.jax.org/searches/Phat.cgi?id=MP:0009907
Set type: phenotype
Association: gene-phenotype associations from phenotyping studies of knockout mice
Measurement: association by various assays depending on phenotype

Genes (15):
- BDNF (brain derived neurotrophic factor)
- BNC2 (basonuclin zinc finger protein 2)
- CACNA1S (calcium voltage-gated channel subunit alpha1 S)
- CYP51A1 (cytochrome P450 family 51 subfamily A member 1)
- EDNRA (endothelin receptor type A)
- GAB1 (GRB2 associated binding protein 1)
- HAND2 (heart and neural crest derivatives expressed 2)
- HHAT (hedgehog acyltransferase)
- IFT27 (intraflagellar transport 27)
- MET (MET proto-oncogene, receptor tyrosine kinase)
- PITX1 (paired like homeodomain 1)
- RSPO2 (R-spondin 2)
- SATB2 (SATB homeobox 2)
- SIX1 (SIX homeobox 1)
- WNT5A (Wnt family member 5A)
